Gene list: parvocellular part of r8LRt
Species: Mus musculus
Database: Enrichr library Allen Brain Atlas
Set type: genes expressed above or below the brain average in a brain structure
Resource: http://www.brain-map.org/

Up-regulated or higher (301):
Aass, Abcc6, Abtb2, Acbd3, Accs, Acvr2b, Adgre1, Adora3, Agr2, Ahsg, Aknad1, Aldh1a1, Alg9, Amdhd2, Apoa1, Apoa5, Arhgef37, Arl5b, Asb11, Asb9, Aspg, Awat1, Axin1, Bbs10, Bnipl,
Bpifa3, C10ORF2, C16ORF62, C1ORF74, C20ORF195, C21ORF62, C2cd4a, C8ORF74, Ca1, Cabp4, Cav1, Ccdc34, Ccdc63, Ccne2, Ccs, Cdc42bpb, Cdca4, Ceacam20, Cenpi, Cenpk, Cetn3, Chd1, Cib3, Cideb, Cln8,
Cnih3, Ccr4, Col2a1, Cpa1, Crh, Crygs, Cst7, Cyp1b1, CYP4F22, Dcst1, Ddx60, Dkk4, Dlx2, Dnai7, Dnd1, Dpt, Dpysl4, Dusp2, Efhd1, Ell3, Elof1, Engase, Epgn, Ephx3, Evx2,
Fam162b, FAM90A1, Fars2, Fbxo17, Fcgbp, Fgfrl1, Fktn, Fmn1, Foxl1, Foxn2, Foxr1, Frem2, G6pc1, Gabrg1, Galnt4, Gba1, Gbe1, Gfap, Gfi1, Gimap8, Gjd2, Gk2, Gna14, Gnpda2, Golga4,
Gp9, Gpha2, Gpn3, Gpr183, Gpx7, Grap2, Grin3b, H3c8, Heatr6, Hectd3, Hepacam, Herc6, Hk2, Hmx1, Hnf4a, Hrh1, Hycc2, Igfbp3, Il6ra, Impg1, Ints9, Irgm1, Itgb1bp2, Jak3, Junb,
Kcna7, Kcng1, Kcnh6, Kcnj12, Kctd5, Kdm5d, KIAA0391, Kif26a, Klf1, Kremen2, LGALS9B, Lilrb4a, Lipm, Lmo2, Lrr1, Lrrc42, Lrrc69, Lsm2, Lsm6, Lsp1, Mad2l1, Mall, Mapk12, Marchf1, Mboat1,
Mc3r, Mefv, Mfap5, Mmp3, Mmp9, Morn3, Mospd3, Mrpl33, Msgn1, Mtm1, Mtr, Myot, Naaladl2, Naif1, Nfe2l2, Nod2, Notch3, Nox3, Nphs1, Nr1h3, Nr2e3, Nrg4, Nudcd2, Oas3, Ocm,
Odf2l, OR3A3, Or4c3, Or4m1, Or52l1, Papln, Parp16, Parvb, Patl2, Pax9, Pcsk4, Pde4b, Pde8a, Ggt1, Phkg1, Pkhd1l1, Pkia, Plxnc1, Pmel, Pms1, Poc1b, Pou2f3, Pou4f1, Pou4f3, Prkab1,
Prkd3, Prps1l1, Prss35, Prss42, Psapl1, Pskh1, Pspn, Ptk7, Ptpn18, Ptprt, Pts, Rab44, Rap2c, Rapgef6, Rcc1l, Reep6, Relb, Rgs14, Rhbg, Rims4, Rnf152, Rnf213, Rpap1, Rwdd2b, Samd3,
Sass6, Scn9a, Sema4a, Sema5b, Setbp1, Shh, Shq1, Shroom1, Sit1, Slc18a1, Slc33a2, Slc6a14, Spaca4, Spast, Spice1, Spink5, Spns3, Srms, St8sia4, Strc, Susd5, Sycn, Sycp3, Taf1d, Tbc1d21,
Tbx15, Tigd4, Timp1, Tiprl, Tlr2, Tmc3, Tmco5a, Tmem117, Tmem128, Tmem160, Tmem167, Tmem179b, Tmprss11a, Tmtc2, Tnfaip3, Tnfsf18, Tnnt2, Top2a, Tph2, Trdn, Trim28, Triobp, Tsc22d1, TSSK1B, Tssk2,
Tstd1, Ttbk1, Ttc36, Tyms, UGT2B28, Usp50, Vegfd, Vps13c, Wdfy4, Wdr27, Wdr72, Wfdc2, Wnt10b, Wnt6, Zbtb6, Zdhhc4, Zfand2b, Zfp28, Zfp618, Zfp69, ZNF267, ZNF362, ZNF559-ZNF177, Zp2, Zp3,
Zpbp

Down-regulated or lower (300):
Aatf Acad10 Acin1 Acsbg1 Actb Agpat5 Ahctf1 Ahsa1 Aida Ak1 Alcam Amotl2 Anxa6 Ap3m1 Ap4e1 Aplp2 Arcn1 Arhgap1 Arhgap28 Arhgef6 Arl2bp Atat1 Atf4 Atp1b2 Atp5pd
Atp6v0a2 Atp6v1b2 Azi2 Banf1 Banf2 Bcat1 Bcl6 Bgn Bptf Brf1 C12ORF55 C17ORF98 Cabin1 Calr Capns1 Capza1 Cavin3 Cbfa2t2 Cbx1 Ccl24 Cct2 Cdc27 Cdca7 Cert1 Cirsr
Clic1 Clnk Clp1 Cox6b1 Creb3l2 Cryz Ctbp1 Ctsf Cul1 Cul4a Cyp11a1 Dclk2 Derl1 Dhrs7b Disp2 Dnaaf11 Dner Dop1a Dtnb Dtx1 Dus3l Dusp26 Edc4 Eef1a1 Efcab5
Egfl8 Eif2ak2 Eif2b1 Eif3i Elovl4 Emilin1 Ereg Ero1a Extl2 Fam133b Fermt2 Fgf14 Fgf17 Flcn Fuca1 Gabra1 Git2 Gpr162 Has2 Herc3 Hnrnph1 Hr Hspa9 Iffo2 Ifnar1
Ifrd2 Imp3 Igfbpl1 Il1rn Ilf3 Ina Irx1 Itgad Itgb6 Itgb7 Itpr1 Itpripl2 Ivd Jak2 Kcnip4 Kcnq1 Kcnt1 Kif22 Klhdc3 Lcn8 Lmcd1 Loxl3 Lrrc4b Lrrtm1 Ly6e
Lztr1 Macroh2a2 Madd Maff Mapk8ip1 Mapk8ip2 Mat2a Mbd6 Mdga1 Mdh1 Med17 Megf10 Metap2 Mllt1 Mrpl2 Mrpl30 Mrpl43 Mrto4 Mta3 Psap Mthfr Myd88 N4bp3 Nap1l5 Ncam2
Ncaph2 Ncdn Ncln Ndfip1 Ndrg3 Ndufb11 Ndufs3 Necap1 Nell2 Nob1 Nop2 Notch4 Noxa1 Nphp3 Nphs2 Nsun2 Ntan1 Ntm Nubp1 Nudt15 Nup210 Oaf Olig2 Ormdl3 Osbpl2
P3h4 P4hb Pabir1 Paf1 Pcdh19 Pcdha6 Pcnx1 Pdss1 Pex16 Pigs Pik3r2 Pla2g4e Plxnb3 Pmvk Pnoc Pnp Pou3f2 Ppa2 Ppan Ppp1r26 Ppp2r3a Ppp6r2 Pramel13 Prep Prkcsh
Prpf19 Prpf6 Psmg1 Lars1 Pygb Rab24 Rab30 Rab3a Ranbp9 Rangap1 Rarg Rbbp7 Rbm17 Rbp3 Rd3 Rdh10 Rgl1 Rhpn2 Rnase4 Rnf141 Rnf38 Rpf2 Rpl31 Rpl7 Rps25
Rtn4 Samsn1 Sbf1 Sdhaf3 Sec13 Serinc5 SERPINB4 Serpinb8 Set Sap130 Sh2b1 Skp1 Slc17a9 Slc25a27 Slc27a1 Slc29a3 Slc46a3 Slc71a2 Smap2 Smu1 Snap25 Snrpd2 Sobp Sorbs2 Sorl1
Sos1 Sprr3 Spsb3 Sqor Srfbp1 St13 Stau2 Stk25 Stx1b Sympk Syngr2 Synj1 Tcp1 Tead2 Tef Tfap2c Thrap3 Tifab Tm2d3 Tmcc1 Tmem108 Tmem200a Tmem202 Tmem68 Tnfsf13
Trappc2 Trim38 Trmt2a Tsg101 Tubgcp5 Ubl3 Ubl4b Ugdh Usf1 Usp20 Vash2 Vps26b Vps37b Wnt3a Wtip Rad51 Ywhae Zcchc18 Zfp12 Zfp36l1 Zfp593 Zfp664 Zmynd8 ZNF416 ZNF91
